Srsf1 (serine and arginine-rich splicing factor 1)
Mus musculus, TFLink, small- and large-scale evidence

Targets (504):
4933427D14Rik, Abcg2, Abraxas1, Acbd3, Ace, Acot8, Actn1, Adam10, Add1, Adnp, Adprs, Agbl5, Airim, Ak6, Akap10, Akap7, Akap9, Ank1, Ankib1, Ankle2, Ankrd2, Ankrd42, Arl6ip4, Asah1, Ash2l,
Asnsd1, Atat1, Atf5, Atp13a3, Atp5f1a, Atp5f1b, Atp5mc1, Atp6v1h, Atpaf1, AU041133, B3galt4, B4gat1, Bcl2l1, Bcs1l, Bicd1, Bin2, Blzf1, Brca1, Brd2, Btbd19, Btbd9, Cad, Calm1, Calm2, Calm3,
Canx, Ccdc102a, Ccdc47, Ccdc62, Ccdc88a, Ccdc97, Ccn2, Ccnb1ip1, Ccnd3, Cct8, Cd276, Cdca8, Cdiptos, Cdk17, Cdkl3, Cdr2l, Cenpl, Cep104, Cep162, Cep164, Cercam, Ciapin1, Ciart, Cilp2, Clcc1,
Cldn7, Cnnm2, Cntd1, Coa3, Cops5, Coq8a, Coq9, Cox7c, Coxfa4, Cpsf2, Crat, Crmp1, Crtc2, Cspp1, Ctdspl2, Ctnna3, Ctns, Cul3, Cxcl3, Cysrt1, Dars2, Dcaf15, Dcaf6, Dctn6, Ddx42,
Dgcr2, Dhcr7, Dhx40, Dnah6, Dnah8, Dnajb5, Dnttip2, Dok4, Dpcd, Dph7, Dusp1, Dusp18, Dux, Duxf4, Dynlrb2, Dynlt1, Eci1, Eef1a1, Egf, Eif2b1, Eif4a1, Eif4a2, Eif5, Eif5a, Endod1,
Epha7, Ephb3, Ercc6l2, Ergic2, Esco1, Etv3, Exoc2, Extl3, Fam220a, Fam229b, Fancl, Fbxo22, Fbxw17, Fcgr2b, Fignl1, Filip1l, Foxk1, Fryl, Ftsj3, Fubp1, Gabpb2, Galk2, Gart, Gjd2, Gla,
Glb1, Glp1r, Glt8d1, Glul, Glyr1, Gm10642, Gm10715, Gm10717, Gm10718, Gm10719, Gm10720, Gm10721, Gm10722, Gm10800, Gm10801, Gm10941, Gm11168, Gm17535, Gm20518, Gm21411, Gm21738, Gm21974, Gm21992, Gm28051, Gm5447,
Gmcl1, Gng12, Gon7, Gorab, Gpi1, Gpx1, Gpx4, Gramd2b, Grb2, Gsto2, Gstp1, Gtf2h2, Gtf2h3, Gucy1a2, H1f4, H2-Q10, H2-Q7, H2-T13, H2ac18, H2ac21, H2ax, H4c1, H60b, Hace1, Hectd2,
Helz, Hmgb1, Homer1, Hspa4, Hspa5, Hspe1, Hyou1, Id4, Ifnar1, Ifnz, Igf2bp1, Ighmbp2, Ighv1-64, Ighv1-67, Ighv8-5, Il4i1, Inhca, Inpp5k, Ippk, Iqcc, Irgm1, Iscu, Itch, Itga6, Itgb1bp1,
Itgb3bp, Jak1, Jdp2, Jpt2, Kat7, Kcnj4, Kif3a, Klf7, Kpna4, Krit1, Lin7c, Llgl2, Lman1, Lrrc28, Lrrk1, Lzic, Man2c1, Mapk6, Matr3, Mbtd1, Mbtps1, Mccc2, Mdfic, Med1, Mettl17,
Mettl25b, Mettl5, Mgat5b, Mid1, Mipol1, Mllt3, Mmab, Mmp2, Mob3c, Mroh8, Mrpl1, Mrpl21, Mrpl39, Mrps21, Mtf1, Mtg2, Mthfd2l, Mtnd1, Mtnd5, Mtx2, Mylpf, Myo9b, Nabp1, Nadsyn1, Nanp,
Nbn, Nbr1, Ndufa10, Ndufb6, Ndufc2, Ninl, Nktr, Nme7, Nmnat1, Nop56, Noxo1, Nr1h2, Nuf2, Nyap1, Oasl1, Osgin2, Paip1, Parg, Parpbp, Pate2, Pbx4, Pcdhb13, Pcyox1l, Pdcl, Pde3b,
Pdik1l, Pex1, Pgam5, Phf14, Phlpp2, Phrf1, Pigw, Pik3c2a, Pik3c3, Pik3ca, Pikfyve, Pisd, Plch1, Pld2, Plgrkt, Plin5, Polr1b, Ppara, Ppard, Pphln1, Ppib, Ppp2r5a, Ppp4r2, Ppp4r3a, Ppp4r3b,
Prdx1, Prpf8, Psip1, Psmc5, Psmd2, Psmd3, Psme4, Pter, Ptpa, Purb, Qser1, Rab14, Rab29, Rad17, Raet1e, Raf1, Ralgapa2, Rap1gds1, Rars1, Rbbp6, Rbm14, Rbm25, Rbm38, Rbm4b, Rcc1,
Rcn2, Rdm1, Rffl, Rgs2, Ribc2, Ripor2, Rnd2, Rnf227, Rock1, Rogdi, Rpl10a, Rpl21, Rpl3, Rpl37a, Rpn2, Rps13, Rps5, Rps6ka5, Rpsa, Rubcn, Sart3, Sdc4, Sde2, Sdf4, Sec61a1,
Secisbp2, Septin11, Sergef, Sf3b1, Sfi1, Sgo1, Shb, Shfl, Shpk, Skap1, Slc25a28, Slfn9, Smc1b, Smg5, Snapc5, Snx14, Son, Sowahb, Sox17, Sox5, Sp3, Spcs1, Specc1, Spr, Srsf7,
Ssbp3, Ssh1, Stard5, Stt3a, Sub1, Sumf2, Synj1, Tab3, Taf12, Taf1d, Taf9, Tagln3, Tars2, Tasp1, Tbc1d32, Tctn3, Tdrp, Teddm2, Tfrc, Thada, Thap1, Thoc1, Timm23, Timm9, Tipin,
Tmbim6, Tmem178, Tmppe, Tnfrsf22, Top1, Topbp1, Tor1b, Tra2b, Trdmt1, Trmo, Trmt11, Trpv2, Trrap, Tsg101, Tspoap1, Tssc4, Ttc14, Ttc39d, Ttll4, Ttll6, Ttll7, Ttyh2, Tuba1a, Tubb6, Tube1,
Tubgcp6, Txndc17, Ubc, Ube2v1, Ube2v2, Ubn1, Ufc1, Uggt1, Uhrf2, Uimc1, Upf3a, Uqcrc1, Usp35, Uspl1, Utp18, Utp3, Vcpip1, Vcpkmt, Vkorc1, Wars2, Wdr45b, Wfs1, Wiz, Wnt2, Xkr6,
Yipf2, Yjefn3, Ywhae, Zc3h10, Zfas1, Zfp1, Zfp142, Zfp322a, Zfp354c, Zfp518a, Zfp563, Zfp599, Zfp638, Zfp646, Zfp668, Zfp82, Zfp825, Zfp882, Zfp952, Zfp963, Zfp988, Zfp989, Zfp990, Zfp992, Zfp998,
Zmym6, Znfx1, Zscan12, Zswim3
